Organism: Rattus norvegicus
Source: miEAA, miRWalk Pathways mature

microRNAs (1):
- rno-miR-290

microRNA set: P05731 GABA B receptor II signaling
